# ZNF71 (zinc finger protein 71)

Organism: Homo sapiens
Source: ChEA3 tissue library, colon
Content: genes co-expressed with the factor in samples of this tissue

Co-expressed genes (300):
ZNF606, COMMD7, CHMP6, NDUFA7, ABHD8, RP11-20I23.3, F8A3, DCAKD, ATAT1, MARCHF3, ZNF346, AC104532.2, DR1, TMEM134, TPST2, PIN1, GALT, CCDC159, AC011513.3, SLC29A3, BBS1, RP11-77K12.1, BLOC1S4, LAMTOR1, OLFML3,
PEX16, C19orf53, NOL7, GOLGA7, RNF146, PCTP, TPP1, UBE2L5, MAGEH1, DNAJC15, MIF4GD, AC241585.1, ZNF576, AUP1, ZFP64, BOLA3, ABCC11, SYNJ2BP-COX16, LRRC24, DAD1, TMSB4XP4, FARS2, PFN1, COPE, CARINH,
BRK1, SLC35A4, TMEM217, PEDS1, ZNF691, FOLR2, NELFE, MAP1LC3A, SH3BGRL3, RNF5, OXNAD1, C14orf119, RP11-561C5.4, EMC4, SNURF, BORCS8-MEF2B, FSAF1, RP11-404P21.8, OST4, STX5, NPHP3-ACAD11, CDK2AP2, DTNBP1, CDPF1, KXD1,
CYTH1, ZNF706, RP11-302M6.4, PIK3R2, ZNF226, PLPBP, RP11-497H16.7, RP11-196G11.1, MANSC1, MED22, ABHD14B, CAAP1, RP11-80H5.5, ETFRF1, DCAF6, POLR2I, UBE2E2, RP11-849H4.2, NDUFC2-KCTD14, PRSS3, YIPF5, AC004980.7, ISCA1, SLC25A53, RP11-244H3.4,
PEX14, REEP4, CD200, COG1, C12orf43, ZNF687, MPV17, ZBTB45, HAUS7, CH507-9B2.1, MCEE, ZNF232, CDK9, FLYWCH2, IAH1, CLEC1A, TICAM2, RP11-26J3.4, BIN3, XRCC1, ATP6AP1, TRIP4, PTN, MRPL43, DDX20,
TMED5, NDUFA12, TIGAR, CXCL14, SLC22A17, CCL15-CCL14, MTLN, DFFB, PRR16, ZNF767P, RP11-371E8.4, ANG, ASCC1, SNAPC2, C1orf210, LXN, RBX1, ADGRF3, TBC1D10A, TMEM143, HECTD2, LGALS3, TMEM69, ZNRF2, RPH3AL,
WASH3P, PTPDC1, PSMD10, GARIN5A, ECD, OTUB1, POMK, PML, ANKMY1, TCHP, TMEM98, DPY19L2P3, CARD16, BABAM1, PDSS2, ZNHIT6, RP11-255H23.2, SLC38A6, GAL3ST2, POGLUT2, BFAR, HACE1, ADGRG1, B3GNT8, NDUFA3,
SPIB, TCN2, PEX11B, FKBP1B, SPA17, FKBP2, PLPP6, CCR10, IGFLR1, EVC, CTC-487M23.8, SFXN5, GZMK, SQOR, DHRS4, CARD19, NAA16, OSGIN1, GTF3C5, GTF2E1, IL3RA, CST3, BTD, SLC75A1, ZNF507,
TMEM230, EIF2B1, PHF11, TAMM41, YIPF2, JOSD2, TTLL4, APBA3, CISD1, PPDPF, TBC1D31, GSS, CENPM, PRXL2B, DDX49, CMTM7, C9orf152, PRR15L, MRPL34, ZNF682, NAA38, CUX1, LONRF3, MAPK7, NDUFB6,
CYP39A1, ZSCAN18, RETREG3, RBKS, ZFPL1, FXYD1, RABGGTA, ARMCX4, SNU13, MTG1, PPP1R7, SUCLG1, NUDT16L2P, ZP3, SIDT1, TRABD, RSBN1L, TMEM176A, SH2D1A, CHCHD5, DNAJC17, GNG5, PIN4, SPRYD4, ATF1,
KGD4, ZNF577, WDR83OS, C1orf162, TAPBP, IFI35, UBASH3A, B3GAT3, EAF2, ALG9, ATP23, ST6GALNAC4, IQSEC2, EXOSC3, COA4, C20orf96, TSLIG1, SOX30, RP11-977G19.10, STAM2, PIP4K2C, RNF25, BRME1, OGFOD1, TMEM26,
RNPC3, ATP6V0D1, CCDC92B, STOML1, PRMT2, COPS5, RAD23A, LMF1, RNASE6, ST3GAL6, B3GNT6, ABHD13, MFSD8, CIDECP1, DPM2, GGT5, PPIL6, FASLG, PARP3, RANBP3, RP4-613B23.5, PKN2, PPP1R2, MKRN2OS, GNG10
